SCD5
Homo sapiens, Harmonizome dataset Pathway Commons Protein-Protein Interactions

stearoyl-CoA desaturase 5. Stearoyl-CoA desaturase (SCD; EC 1.14.99.5) is an integral membrane protein of the endoplasmic reticulum that catalyzes the formation of monounsaturated fatty acids from saturated fatty acids. SCD may be a key regulator of energy metabolism with a role in obesity and dislipidemia. Four SCD isoforms, Scd1 through Scd4, have been identified in mouse. In contrast, only 2 SCD isoforms, SCD1 (MIM 604031) and SCD5, have been identified in human. SCD1 shares about 85% amino acid identity with all 4 mouse SCD isoforms, as well as with rat Scd1 and Scd2. In contrast, SCD5 shares limited homology with the rodent SCDs and appears to be unique to primates (Wang et al., 2005 [PubMed 15907797]).[supplied by OMIM, Mar 2008] (NCBI Entrez Gene Database, 79966)

Link: http://www.ncbi.nlm.nih.gov/gene/79966
Set type: interacting protein
Association: protein-protein associations from low-throughput or high-throughput protein-protein interaction data
Measurement: association by data aggregation

Genes (1):
UBC
